Organism: Danio rerio
Source: Alliance of Genome Resources disease annotations
Evidence codes: IEA electronic annotation

Associated genes (2):
- ihha (Indian hedgehog signaling molecule a): implicated via orthology, IEA based on IHH (Hsa)
- ihhb (Indian hedgehog signaling molecule b): implicated via orthology, IEA based on IHH (Hsa)

Disease: acrocapitofemoral dysplasia
An osteochondrodysplasia characterized by postnatal-onset disproportionate short stature, relatively large head, narrow thorax, lumbar lordosis, short limbs, and brachydactyly with small broad nails and that has material basis in homozygous mutation in the Indian hedgehog homolog (IHH) gene on chromosome 2q35.
Identifier: DOID:0050604
Synonyms: ACFD
Parent terms: is a brachydactyly; is a autosomal recessive disease; is a osteochondrodysplasia; is a Growth Disorders
